Organism: Homo sapiens
Source: TISSUES (Jensen lab), knowledge channel; confidence from 1 to 5
Aspect: BrendaTissueOBO

Genes annotated directly: confidence 4, UniProtKB-RC (4):
- MEP1B (meprin A subunit beta)
- ATP2B1 (ATPase plasma membrane Ca2+ transporting 1)
- ACSL5 (acyl-CoA synthetase long chain family member 5)
- MGAM (maltase-glucoamylase)

Term: small intestine mucosa
Identifier: BTO:0001259
Parent terms: is a intestinal mucosa; is a small intestine
